Organism: Xenopus laevis
Source: Gene Ontology annotations
Aspect: biological process
Evidence codes: IEA electronic annotation; ISS sequence or structural similarity

Genes annotated directly (2):
- ephb1.S (EPH receptor B1 S homeolog): acts upstream of or within, ISS
- stk11.L (serine/threonine kinase 11 L homeolog): acts upstream of or within, IEA; ISS

Genes annotated directly: acts upstream of or within, IEA (10):
arf11l.L, arl11l.2.L, arl11l.L, arl11l.S, arl14.L, arl14.S, arl5c.L, clasp1.L, clasp1.S, stk11.S

Further genes annotated to more specific terms (11):
fgf13.L fbf1.L frmd4b.S dctn1.L sfrp5.L pafah1b1.L spdl1.S frmd4b.L frmd4a.L spdl1.L pafah1b1.S

GO term: establishment of cell polarity
The specification and formation of anisotropic intracellular organization or cell growth patterns.
Identifier: GO:0030010
Synonyms: cell polarization
Parent terms: is a establishment or maintenance of cell polarity
Child terms with annotated genes: establishment of neuroblast polarity (1); establishment of spindle orientation (5); establishment of monopolar cell polarity (1); establishment of epithelial cell polarity (5)
